GO term: synaptic receptor adaptor activity
Species: Canis lupus familiaris
Database: Gene Ontology annotations
Description: The binding activity of a molecule that provides a physical support bridging a synaptic signaling receptor and a downstream signaling molecule.
Identifier: GO:0030160
Parent terms: is a signaling receptor complex adaptor activity
Aspect: molecular function
Evidence codes: IBA biological aspect of ancestor; IEA electronic annotation

Genes annotated directly (3):
- SHANK1 (SH3 and multiple ankyrin repeat domains 1): enables, IBA; IEA
- SHANK2 (SH3 and multiple ankyrin repeat domains 2): enables, IBA; IEA
- SHANK3 (SH3 and multiple ankyrin repeat domains 3): enables, IBA; IEA
